Organism: Homo sapiens
Source: Enrichr library Cancer Cell Line Encyclopedia
Set type: genes highly expressed in a cancer cell line relative to other lines
Resource: https://portals.broadinstitute.org/ccle/home

Genes (93):
- SLC24A3 (solute carrier family 24 member 3)
- NCCRP1 (NCCRP1, F-box associated domain containing)
- S100A8 (S100 calcium binding protein A8)
- TMEM79 (transmembrane protein 79)
- THBD (thrombomodulin)
- HSD17B3 (hydroxysteroid 17-beta dehydrogenase 3)
- ANKS1B (ankyrin repeat and sterile alpha motif domain containing 1B)
- DEFB1 (defensin beta 1)
- SEC14L2 (SEC14 like lipid binding 2)
- KRT81 (keratin 81)
- S100A7A (S100 calcium binding protein A7A)
- SOX7 (SRY-box transcription factor 7)
- ENTPD3 (ectonucleoside triphosphate diphosphohydrolase 3)
- CA9 (carbonic anhydrase 9)
- CASP14 (caspase 14)
- ZC3H12A (zinc finger CCCH-type containing 12A)
- CLCA4 (chloride channel accessory 4)
- KRT86 (keratin 86)
- KRT6B (keratin 6B)
- ABCA12 (ATP binding cassette subfamily A member 12)
- IL1A (interleukin 1 alpha)
- GJB6 (gap junction protein beta 6)
- GRK1 (G protein-coupled receptor kinase 1)
- LYPD3 (LY6/PLAUR domain containing 3)
- MIR205 (microRNA 205)
- LRAT (lecithin retinol acyltransferase)
- FYB1 (FYN binding protein 1)
- TFF1 (trefoil factor 1)
- TREM1 (triggering receptor expressed on myeloid cells 1)
- CIDEA (cell death inducing DFFA like effector a)
- HORMAD1 (HORMA domain containing 1)
- CAPN12 (calpain 12)
- ZNF750 (zinc finger protein 750)
- S100A12 (S100 calcium binding protein A12)
- SMOX (spermine oxidase)
- HAL (histidine ammonia-lyase)
- SERPINB4 (serpin family B member 4)
- CXCL11 (C-X-C motif chemokine ligand 11)
- NIPAL4 (NIPA like domain containing 4)
- GJB5 (gap junction protein beta 5)
- CPXCR1 (CPX chromosome region candidate 1)
- S100A9 (S100 calcium binding protein A9)
- BBOX1 (gamma-butyrobetaine hydroxylase 1)
- LY6D (lymphocyte antigen 6 family member D)
- CAPNS2 (calpain small subunit 2)
- SBSN (suprabasin)
- IL1B (interleukin 1 beta)
- OTUB2 (OTU deubiquitinase, ubiquitin aldehyde binding 2)
- UTP25 (UTP25 small subunit processome component)
- CLCA2 (chloride channel accessory 2)
- SMOC1 (SPARC related modular calcium binding 1)
- IL33 (interleukin 33)
- IL22RA2 (interleukin 22 receptor subunit alpha 2)
- KIZ (kizuna centrosomal protein)
- LOC100270804
- CCN5 (cellular communication network factor 5)
- AQP3 (aquaporin 3 (Gill blood group))
- FAT2 (FAT atypical cadherin 2)
- RASSF10 (Ras association domain family member 10)
- FZD10 (frizzled class receptor 10)
- HES2 (hes family bHLH transcription factor 2)
- SLC2A9 (solute carrier family 2 member 9)
- ADGRE2 (adhesion G protein-coupled receptor E2)
- RHOV (ras homolog family member V)
- CATSPERB (catsper channel auxiliary subunit beta)
- TGFBR1 (transforming growth factor beta receptor 1)
- SLC6A14 (solute carrier family 6 member 14)
- SERPINB3 (serpin family B member 3)
- MAPK4 (mitogen-activated protein kinase 4)
- RDH16 (retinol dehydrogenase 16)
- XDH (xanthine dehydrogenase)
- CHRNA9 (cholinergic receptor nicotinic alpha 9 subunit)
- WDR27 (WD repeat domain 27)
- FABP4 (fatty acid binding protein 4)
- ZNF133 (zinc finger protein 133)
- DISP2 (dispatched RND transporter family member 2)
- ART3 (ADP-ribosyltransferase 3 (inactive))
- ARHGEF4 (Rho guanine nucleotide exchange factor 4)
- OBP2A (odorant binding protein 2A)
- RNASE7 (ribonuclease A family member 7)
- TNS4 (tensin 4)
- RHCG (Rh family C glycoprotein)
- IVL (involucrin)
- CD14 (CD14 molecule)
- PI3 (peptidase inhibitor 3)
- SIRPB2 (signal regulatory protein beta 2)
- SNCG (synuclein gamma)
- C1orf74 (chromosome 1 open reading frame 74)
- SLC39A2 (solute carrier family 39 member 2)
- CYSRT1 (cysteine rich tail 1)
- TASP1 (taspase 1)
- TRIM17 (tripartite motif containing 17)
- ADAMTSL4 (ADAMTS like 4)

Gene set: NCIH1666 LUNG
